Organism: Mus musculus (genes given as human orthologs)
Source: Harmonizome dataset SILAC Phosphoproteomics Signatures of Differentially Phosphorylated Proteins for Protein Ligands
Set type: ligand (protein) perturbation
Association: protein-ligand (protein) associations by differential phosphorylation of protein following treatment of cells with ligand
Measurement: protein phosphorylation by SILAC

Increased phosphorylation (75):
- RIN1 (Ras and Rab interactor 1)
- IFITM3 (interferon induced transmembrane protein 3)
- GIT1 (GIT ArfGAP 1)
- DOK1 (docking protein 1)
- PTPN11 (protein tyrosine phosphatase non-receptor type 11)
- FYN (FYN proto-oncogene, Src family tyrosine kinase)
- SLC12A4 (solute carrier family 12 member 4)
- TNS2 (tensin 2)
- INPPL1 (inositol polyphosphate phosphatase like 1)
- TGFB1I1 (transforming growth factor beta 1 induced transcript 1)
- SHB (SH2 domain containing adaptor protein B)
- ARHGAP12 (Rho GTPase activating protein 12)
- DDR2 (discoidin domain receptor tyrosine kinase 2)
- EPHB2 (EPH receptor B2)
- SPRY1 (sprouty RTK signaling antagonist 1)
- TJP1 (tight junction protein 1)
- SLC38A2 (solute carrier family 38 member 2)
- SH3PXD2A (SH3 and PX domains 2A)
- PDGFRB (platelet derived growth factor receptor beta)
- GJA1 (gap junction protein alpha 1)
- ERBB2 (erb-b2 receptor tyrosine kinase 2)
- EPHB4 (EPH receptor B4)
- MEGF10 (multiple EGF like domains 10)
- LPP (LIM domain containing preferred translocation partner in lipoma)
- PIK3R3 (phosphoinositide-3-kinase regulatory subunit 3)
- GAB1 (GRB2 associated binding protein 1)
- CTTN (cortactin)
- KIRREL1 (kirre like nephrin family adhesion molecule 1)
- CTNND1 (catenin delta 1)
- GAB2 (GRB2 associated binding protein 2)
- TNK2 (tyrosine kinase non receptor 2)
- PIK3R2 (phosphoinositide-3-kinase regulatory subunit 2)
- TNS3 (tensin 3)
- AXL (AXL receptor tyrosine kinase)
- VAV3 (vav guanine nucleotide exchange factor 3)
- SPRED2 (sprouty related EVH1 domain containing 2)
- GRB2 (growth factor receptor bound protein 2)
- PDGFA (platelet derived growth factor subunit A)
- DAB2 (DAB adaptor protein 2)
- PARD3 (par-3 family cell polarity regulator)
- PEAK1 (pseudopodium enriched atypical kinase 1)
- ANKS1A (ankyrin repeat and sterile alpha motif domain containing 1A)
- MAPK7 (mitogen-activated protein kinase 7)
- DENND2B (DENN domain containing 2B)
- PXN (paxillin)
- TNS1 (tensin 1)
- EPN2 (epsin 2)
- TOM1 (target of myb1 membrane trafficking protein)
- EPHA4 (EPH receptor A4)
- MAPK1 (mitogen-activated protein kinase 1)
- FER (FER tyrosine kinase)
- PLCG1 (phospholipase C gamma 1)
- GIT2 (GIT ArfGAP 2)
- ITSN2 (intersectin 2)
- SHANK2 (SH3 and multiple ankyrin repeat domains 2)
- MAPK3 (mitogen-activated protein kinase 3)
- BCAR1 (BCAR1 scaffold protein, Cas family member)
- NEDD9 (neural precursor cell expressed, developmentally down-regulated 9)
- CDK2 (cyclin dependent kinase 2)
- EGFR (epidermal growth factor receptor)
- CBL (Cbl proto-oncogene)
- ANKRD13A (ankyrin repeat domain 13A)
- HGS (hepatocyte growth factor-regulated tyrosine kinase substrate)
- MAPK14 (mitogen-activated protein kinase 14)
- EPHB3 (EPH receptor B3)
- PTK2 (protein tyrosine kinase 2)
- SHC1 (SHC adaptor protein 1)
- GAREM1 (GRB2 associated regulator of MAPK1 subtype 1)
- PIK3R1 (phosphoinositide-3-kinase regulatory subunit 1)
- RAB1A (RAB1A, member RAS oncogene family)
- RASA1 (RAS p21 protein activator 1)
- EPHA2 (EPH receptor A2)
- ZDHHC8 (zDHHC palmitoyltransferase 8)
- PIK3CA (phosphatidylinositol-4,5-bisphosphate 3-kinase catalytic subunit alpha)
- ADGRL2 (adhesion G protein-coupled receptor L2)

Decreased phosphorylation (2):
- FGFR1 (fibroblast growth factor receptor 1)
- OPHN1 (oligophrenin 1)

Gene set: PTP1B_KO_PDGF vs basal_MEF (Mouse) [18515860]
Study: PMID:18515860
